Organism: Homo sapiens
Source: miEAA, NPInter mature

microRNAs (5):
- hsa-miR-3137
- hsa-miR-3182
- hsa-miR-320b
- hsa-miR-4275
- hsa-miR-587

microRNA set: SLC23A2
